# PMC3612853 F1

Organism: Homo sapiens
Source: Enrichr library PFOCR Pathways 2023
Set type: genes read from a pathway figure of a published paper
Resource: https://pfocr.wikipathways.org/

Genes (21):
IL4R, IL22, BATF, IFNG, STAT4, STAT6, RUNX1, RORA, FOXP3, IRF4, IL22B, STAT1, GATA3, IL21, RARA, IL6R, AHR, STAT3, TGFB3, MTOR, IL21R

Study: PMC3612853
